Organism: Homo sapiens
Source: DGIdb

Targets (4):
- CYP1A2 (cytochrome P450 family 1 subfamily A member 2): DTC
- GLP1R (glucagon like peptide 1 receptor): DTC
- GMNN (geminin DNA replication inhibitor): DTC
- IDH1 (isocitrate dehydrogenase (NADP(+)) 1): DTC

Compound: FENBENDAZOLE
